Organism: Homo sapiens
Source: Harmonizome dataset GAD Gene-Disease Associations
Set type: disease
Association: gene-disease associations curated from genetic association studies
Measurement: genetic association by data aggregation from genome-wide association and other genetic association studies

Genes (9):
BCR, DROSHA, HUS1, NAE1, NCAM1, OSCP1, PPBP, RAB36, TRIO

Gene set: blood vessels
disease cluster belonging to disease group cardiovascular (Genetic Association Database)
